# positive regulation of microglial cell activation (GO:1903980)

Organism: Mus musculus
Source: miEAA, GO Annotations mature

microRNAs (4):
- mmu-miR-155-5p
- mmu-miR-142a-3p
- mmu-miR-128-3p
- mmu-miR-223-3p
